Gene list: H3K4me1_NT2-D1_hg19_1
Species: Homo sapiens
Database: Harmonizome dataset ENCODE Histone Modification Site Profiles
Set type: histone modification site profile
Association: gene-histone modification site profile associations by modification of histone near gene in cell line
Measurement: histone DNA-binding by ChIP-seq

Genes (2378):
AACS, ABCA17P, ABCA3, ABCA4, ABCD1, ABHD14A, ABHD14A-ACY1, ABHD14B, ABHD17A, ABI3, ABT1, ABTB1, ACAP3, ACBD4, ACD, ACE, ACP5, ACSBG2, ACTB, ACTL10, ADAM15, ADAM33, ADAMTS10, ADAMTS4, ADAMTSL2,
ADAMTSL4, ADAMTSL5, ADCK2, ADCK5, ADCY1, ADCY5, ADGRA2, ADGRB2, ADGRD1, ADGRG5, ADIRF, ADM5, ADORA1, ADORA2B, ADPRS, ADRA1A, ADRA2B, ADRA2C, ADRB2, ADRB3, ADRM1, AEBP1, AGAP1, AGPAT2, AGXT,
AHCYL1, AHDC1, AIF1L, AIRE, AIRIM, AJAP1, AK1, AKAP17A, AKR7A2P1, AKT1, AKT1S1, AKT2, AKTIP, ALDH1A3, ALDOC, ALKBH7, ALLC, ALOX5, ALS2CL, ALX3, AMER1, AMHR2, AMZ1, ANGPTL7, ANKRD13B,
ANKRD13D, ANKRD2, ANKRD39, ANKRD44, ANKRD52, ANKRD55, ANKRD9, ANKZF1, ANO4, ANO7, ANP32A-IT1, ANTKMT, ANXA11, ANXA9, AP1G2, AP1S3, AP3D1, APEH, APH1A, APOA1, APOE, APRT, AQP1, AQP3, AQP5,
AR, ARC, ARFGAP2, ARHGAP22, ARHGAP33, ARHGAP45, ARHGAP9, ARHGEF15, ARHGEF16, ARHGEF2, ARHGEF25, ARHGEF39, ARID3A, ARID5A, ARK2C, ARL4D, ARL5C, ARL6IP4, ARMC5, ARPC1B, ARPC5L, ARRDC1, ARRDC1-AS1, ARTN, ASB16,
ASIC1, ASIC2, ASIC4, ASMT, ASPDH, ATF3, ATG4D, ATG9A, ATN1, ATOH8, ATP12A, ATP13A2, ATP1A2, ATP1A3, ATP2A1, ATP2B2, ATP2B4, ATP2C2, ATP5F1D, ATP5ME, ATP6V0C, ATP6V0E2, ATP6V1B1, ATP8B2, ATP8B3,
ATXN7L2, ATXN7L3, AVPR2, AXIN1, AXL, B3GALT4, B3GALT5-AS1, B3GAT1, B3GNT7, B3GNT9, B4GALNT1, B4GALNT4, B4GALT2, BACE1, BACH1, BAHCC1, BAIAP2L2, BAIAP3, BARX1, BCAM, BCAN, BCAP31, BCAR1, BCAS1, BCKDK,
BCL2L14, BCO1, BEAN1, BEGAIN, BEST4, BFAR, BHLHE23, BICD2, BICDL1, BICRAL, BID, BIRC7, BLOC1S1, BLOC1S1-RDH5, BLVRB, BMP1, BOK, BOK-AS1, BRAT1, BRD3OS, BRD4, BRD9, BRICD5, BRSK1, BRSK2,
BSCL2, BSND, BTBD17, BTBD19, BTG2, BUB1, C10orf71, C10orf95, C11orf16, C11orf68, C11orf86, C12orf57, C16orf78, C16orf82, C16orf86, C16orf89, C19orf33, C1orf216, C1QL1, C1QL4, C1R, C1S, C20orf141, C22orf39, C2CD2,
C2CD2L, C2CD4B, C2orf76, C6orf132, C7orf57, C8G, C8orf58, C9orf163, CA11, CA4, CA9, CABLES2, CABP4, CACFD1, CACNA1B, CACNA1C, CACNA1H, CACNA1S, CACNA2D4, CACNB1, CACNG4, CALB2, CALHM3, CALML3, CALR,
CAMK2B, CAMK2G, CAMKV, CAMSAP3, CAPN10, CAPN11, CAPN15, CAPRIN2, CAPZB, CARD19, CARMIL2, CARMN, CARNS1, CARS2, CASKIN1, CASKIN2, CASQ1, CASTOR1, CATIP, CAV3, CAVIN2, CBARP, CBLN3, CC2D1B, CCDC120,
CCDC137, CCDC140, CCDC163, CCDC180, CCDC184, CCDC24, CCDC28B, CCDC3, CCDC33, CCDC78, CCDC85A, CCDC87, CCDC97, CCDC9B, CCL22, CCN2, CCN4, CCND3, CCR10, CCRL2, CCS, CD151, CD244, CD247, CD248,
CD27, CD300LG, CD4, CD52, CD58, CD7, CD79A, CD79B, CD81, CD82, CD9, CDC20, CDC34, CDC42BPG, CDC42EP2, CDC42EP5, CDCA8, CDH15, CDH23, CDH3, CDH5, CDH8, CDHR1, CDHR2, CDK18,
CDK2AP1, CDK2AP2, CDK4, CDK5R2, CDKN1A, CDKN1B, CDKN1C, CDKN2D, CDR2L, CDT1, CDX2, CEACAM1, CEACAM16, CEACAM8, CEBPE, CECR3, CELSR2, CEMP1, CEND1, CENPB, CEP131, CEP192, CERCAM, CERK, CERS1,
CERS2, CERS4, CES2, CFAP184, CFAP97D1, CFP, CH25H, CHAT, CHD9, CHDH, CHI3L1, CHMP3, CHMP6, CHPF, CHRD, CHRM4, CHRNG, CHST1, CHST13, CHST14, CIAO1, CIAO2B, CIART, CIB2, CIC,
CILP, CILP2, CIMAP1C, CIMAP1D, CIMIP2A, CIMIP5, CIRBP, CIRBP-AS1, CISD3, CIZ1, CKM, CLASRP, CLDN19, CLDN23, CLDN4, CLDN9, CLEC1A, CLEC4G, CLEC4GP1, CLIC3, CLIP2, CLIP3, CLMB, CLN6, CLSTN3,
CLU, CMPK1, CMTM2, CNN1, CNNM1, CNNM2, CNOT11, CNPY1, CNTFR, COG8, COL16A1, COL18A1, COL18A1-AS1, COL20A1, COL2A1, COL5A3, COL6A1, COL6A2, COL6A3, COL7A1, COL9A3, COMP, COPE, COPS9, COQ8A,
CORO1A, CORO1B, CORO2A, CORO6, COX14, COX6B2, COXFA4L2, CPA1, CPAMD8, CPLX1, CPSF4L, CPVL, CPZ, CRABP1, CRACR2A, CRACR2B, CRB2, CREB3, CRH, CRHR2, CRIP1, CRIP2, CRISPLD2, CRMP1, CROCC,
CRTC1, CRX, CRYBG2, CSDC2, CSF1, CSF3R, CSK, CSNK1D, CSNK1G2, CST1, CTDP1, CTDSP1, CTDSPL, CTU2, CTXN1, CUEDC1, CUEDC2, CX3CL1, CXXC5, CYB5R1, CYB5R2, CYP1A1, CYP27B1, CYP2S1, CYP2U1,
CYP4F22, CYP4F24P, CYP4F8, CYREN, CYTH2, DAB2IP, DAGLB, DAND5, DAO, DAPK3, DAZAP1, DBH, DBI, DBN1, DCAF12, DCAF15, DCTN2, DCXR, DDA1, DDB1, DDIT4, DDX28, DDX41, DDX49, DDX51,
DDX54, DEFA10P, DEFB1, DENND1A, DENND4B, DEPP1, DES, DEXI, DGCR2, DGCR5, DGKD, DGKZ, DHPS, DIABLO, DIP2C, DIPK1B, DIRAS1, DLL3, DLX1, DLX4, DMBX1, DMPK, DMRTA2, DNAI1, DNAI2,
DNAJB1, DNAJB12, DNAJB2, DNAJB5, DNAJB8, DNAJC4, DNASE1, DNLZ, DNM1, DNMT3L, DOC2A, DOC2B, DOC2GP, DOCK1, DOK3, DOK4, DOLK, DOLPP1, DPF1, DPP4, DPP9, DPPA3, DRAP1, DRD4, DRD5,
DSCR10, DSCR9, DTYMK, DUS2, DUSP13B, DUSP2, DUSP29, DUSP3, DUSP4, DUSP5, DUSP6, DUSP8, DYNLL2, DYNLT4, DYNLT5, DYSF, E2F4, ECEL1, ECHDC3, ECM1, EDC4, EDF1, EDN2, EEF1A2, EEF1D,
EEF2K, EEPD1, EFCAB14, EFEMP2, EFHD2, EFNA1, EFNA3, EFNA4, EFNB3, EGFL6, EGLN2, EGR4, EHD3, EHMT1, EIF3I, EIF3K, ELAVL3, ELF3, ELFN1, ELFN2, ELL, ELOB, ELOVL1, EME2, EML2,
EML3, EMP1, EMP2, EMX2OS, EN2, ENG, ENKD1, ENO2, ENO4, ENTREP3, EPHA4, EPN3, EPS8L2, EPX, ERGIC1, ERI2, ERLIN2, ERLN, ERV3-1, ERVFRD-1, ESPL1, ESRP2, ESRRA, ETNK2, EVA1C,
EVC, EVC2, EVI5L, EVX1, EWSAT1, EWSR1, EXOC3L4, EXOC8, EXOSC6, EXTL1, F10, FA2H, FAAP100, FAAP20, FABP3, FAHD2A, FAIM2, FAM110D, FAM131A, FAM151A, FAM163A, FAM193A, FAM193B, FAM20C, FAM215A,
FAM219A, FAM222A, FAM43A, FAM78A, FAM89B, FAM90A1, FASN, FASTK, FBL, FBLIM1, FBLN2, FBN3, FBP1, FBXL14, FBXL16, FBXW5, FCGR2A, FCN2, FDX2, FERMT3, FES, FEZF1, FGF21, FGF6, FGF8,
FGFBP2, FGFR3, FGFRL1, FHIP1A, FHL3, FHOD1, FIBCD1, FITM1, FKBP5, FLJ16779, FLJ33534, FLJ36777, FLJ45079, FLJ45513, FLYWCH2, FMNL3, FNDC11, FNDC5, FOSL2, FOXB1, FOXB2, FOXD2, FOXF1, FOXH1, FOXK1,
FOXL1, FOXL2, FOXL2NB, FOXRED2, FOXS1, FREY1, FSCN1, FSTL3, FTCD, FURIN, FUT1, FXYD3, FXYD4, FZD1, FZD5, FZD8, GABRG3, GAD2, GAL3ST2, GAL3ST4, GALNS, GALNT6, GALNT8, GALNT9, GALR1,
GALR3, GALT, GAS2L1, GAS6, GATA2, GATA4, GATD3, GBA1LP, GBA2, GBF1, GBGT1, GCC2, GCHFR, GDF1, GDF5, GDPD2, GDPD3, GFI1, GFI1B, GFOD3P, GFRA2, GHRL, GIPC1, GJA5, GJB4,
GJB5, GJC2, GLG1, GLI2, GLP1R, GLRA4, GLS2, GMPPA, GNB3, GNG3, GNGT2, GNMT, GNPTG, GNRHR2, GOLT1A, GPBAR1, GPC1, GPC2, GPER1, GPHA2, GPIHBP1, GPR108, GPR132, GPR139, GPR142,
GPR148, GPR152, GPR158, GPR161, GPR162, GPR17, GPR20, GPR26, GPR3, GPR35, GPR37L1, GPR55, GPR61, GPR62, GPR78, GPRC5B, GPRIN1, GPRIN2, GRAMD1B, GRAMD4, GRB10, GREP1, GRIK3, GRIN1, GRIN2A,
GRIN2D, GRIN3A, GRM4, GSDMD, GSE1, GSTP1, GTF3A, GUCA2A, GUCD1, GUSB, H1-8, H19, HAGHL, HAPLN3, HAUS8, HBEGF, HCFC1R1, HCN2, HCN3, HCRT, HCRTR1, HDAC10, HDAC11, HDAC7, HDAC9,
HDDC3, HDGF, HECTD3, HELT, HELZ2, HERPUD1, HES6, HINT2, HIPK4, HIRIP3, HLCS, HNRNPH1, HOMER3, HOOK2, HOTAIRM1, HOTTIP, HOXA1, HOXA11, HOXA11-AS, HOXA13, HOXB1, HOXC12, HOXD1, HOXD11, HOXD8,
HOXD9, HPCAL4, HPDL, HPN, HPS1, HPS6, HR, HRCT1, HRH3, HS3ST2, HS3ST6, HSBP1L1, HSD11B1L, HSD11B2, HSD3B7, HSPB7, HSPB8, HSPB9, HTRA1, HTRA3, HVCN1, HYAL2, HYI, IBA57, ICAM3,
ICAM5, IER5L, IFI30, IFITM1, IFITM2, IFNAR2, IFNLR1, IGDCC3, IGDCC4, IGFBP2, IGFBP6, IGFLR1, IGSF21, IGSF8, IKBKE, IL11RA, IL17B, IL17RB, IL17RE, IL17REL, IL23A, IL27RA, IL32, IL40, IL4R,
IL6, IMPDH1, IMPDH2, INF2, INHA, INHBE, INMT, INMT-MINDY4, INO80E, INPP5D, INSR, IP6K3, IPO13, IQCK, IQGAP2, IQSEC1, IRF1, IRF2BP1, IRS1, IRX5, ISG15, ISG20, ISG20L2, ISYNA1, ITGA11,
ITGA9, ITGAD, ITGAX, ITGB2, ITGB5, ITIH4, ITLN1, ITLN2, ITM2C, ITPR3, ITPRIP, ITPRIPL2, IWS1, JAG2, JCAD, JMJD8, JUN, JUNB, JUND, KANK2, KANK3, KAT2A, KATNB1, KCNA5, KCNA6,
KCNG1, KCNH2, KCNIP3, KCNJ12, KCNK15, KCNK6, KCNK9, KCNMA1, KCNN1, KCNN4, KCNQ1DN, KCNQ2, KCNQ4, KCTD13, KCTD7, KHNYN, KIAA0930, KIF19, KIF21B, KIF9, KIFC2, KIFC3, KISS1, KLHDC4, KLHDC7A,
KLHDC8B, KLHL17, KLHL18, KLHL26, KLHL30, KLHL42, KMT5C, KNCN, KNOP1, KRABD3, KRABD5, KREMEN2, KRI1, KRT17, KRT18, KRT19, KRT19P2, KRT7, KRT8, KRT80, KRTAP10-10, KRTAP10-11, KRTAP10-12, KRTAP10-2, KRTAP10-3,
KRTAP10-6, KRTAP10-8, KRTAP12-3, KRTAP5-2, KRTCAP2, LAD1, LAG3, LAMB2, LAMB3, LAP3, LAPTM5, LARGE2, LCA5L, LCE3A, LCK, LCTL, LDHD, LDLRAP1, LEFTY1, LEFTY2, LEMD2, LENEP, LETM1, LFNG, LGALS12,
LGALS3BP, LGI2, LHX5, LHX9, LIMCH1, LIMD1, LINC00111, LINC00112, LINC00229, LINC00235, LINC00239, LINC00265, LINC00323, LINC00469, LINC00479, LINC00574, LINC00612, LINC01121, LINC01547, LINC01621, LINC02716, LINC02870, LINC02913, LINC03042, LKAAEAR1,
LMAN1L, LMBR1L, LMF1, LMF2, LMNA, LMNTD2, LOC100128239, LOC100129027, LOC100129316, LOC100129931, LOC100130093, LOC100130238, LOC100130705, LOC100132111, LOC100190940, LOC100271832, LOC100287036, LOC100505666, LOC100506178, LOC100507091, LOC100507156, LOC100507391, LOC100507472, LOC113230, LOC151484,
LOC221122, LOC253044, LOC283332, LOC283440, LOC284837, LOC284865, LOC400620, LOC440028, LOC440600, LOC442497, LOC574538, LOC63930, LOC645166, LOC727710, LOC729966, LOC730668, LOC81691, LOC90834, LOC93432, LONRF3, LOXL1, LOXL2, LOXL4, LPAR2, LPAR5,
LPCAT4, LPIN3, LRATD1, LRFN3, LRPAP1, LRRC10B, LRRC23, LRRC25, LRRC26, LRRC4, LRRC45, LRRC75A, LRRC75B, LRRN2, LRTM2, LSM4, LSM7, LSR, LTBP3, LTBR, LTC4S, LY75, LY75-CD302, LYL1, LYPD2,
LYPD6B, LYSMD1, LZTS1, LZTS2, LZTS3, MAB21L2, MAB21L3, MAB21L4, MACF1, MADD, MAFK, MAG, MAGEB1, MAGEB4, MALL, MAN2B1, MAN2B2, MAN2C1, MAP1LC3B2, MAP1S, MAP2K7, MAP3K11, MAP3K6, MAP4K1, MAP7D1,
MAPK12, MAPK13, MARCKSL1, MARK2P9, MAST1, MATCAP1, MATN4, MAZ, MBD1, MBD6, MC1R, MCRIP2, MDK, MEAK7, MEF2B, MEF2D, MEGF6, MEGF9, MEI1, MEIS3, MELTF, METRN, METTL25B, METTL26, MFHAS1,
MFNG, MGAT5B, MGC15885, MGC16025, MGC16275, MGRN1, MICAL1, MICALL2, MICOS13, MIDN, MIER2, MIF, MIGA2, MINDY1, MIR1225, MIR1227, MIR124-1, MIR1249, MIR1257, MIR129-1, MIR129-2, MIR135B, MIR138-2, MIR141, MIR142,
MIR149, MIR181C, MIR181D, MIR182, MIR183, MIR1909, MIR1913, MIR199B, MIR200C, MIR205, MIR210, MIR210HG, MIR219A2, MIR219B, MIR22, MIR23B, MIR24-1, MIR26B, MIR27B, MIR3065, MIR3074, MIR3128, MIR3132, MIR3134, MIR3154,
MIR3178, MIR3188, MIR3191, MIR324, MIR338, MIR3621, MIR3654, MIR3656, MIR3659, MIR365A, MIR3663, MIR3677, MIR375, MIR3935, MIR4254, MIR4257, MIR4269, MIR4277, MIR4285, MIR4289, MIR4309, MIR4310, MIR4311, MIR4420, MIR4429,
MIR4443, MIR4456, MIR4472-1, MIR4472-2, MIR4488, MIR4489, MIR4513, MIR4530, MIR4540, MIR4641, MIR4646, MIR4648, MIR4653, MIR4656, MIR4658, MIR4669, MIR4674, MIR4683, MIR4691, MIR4692, MIR4710, MIR4713, MIR4717, MIR4721, MIR4736,
MIR4740, MIR4745, MIR4746, MIR4749, MIR4754, MIR4756, MIR4761, MIR4777, MIR4783, MIR4784, MIR486-1, MIR492, MIR554, MIR570, MIR589, MIR593, MIR596, MIR600, MIR601, MIR612, MIR641, MIR657, MIR661, MIR675, MIR765,
MIR885, MIR9-1, MIR9-1HG, MIR940, MIR96, MISP, MKNK1, MKNK2, MKX, MLF2, MLN, MMACHC, MMEL1, MMP2, MMP25, MMRN2, MMS19, MNMIP1, MNT, MOB3C, MON1A, MORN1, MPDU1, MPG, MPND,
MPP7, MROH6, MRPL23, MRPL23-AS1, MRPL36, MRPL43, MRPS12, MRPS2, MRPS34, MRPS6, MRS2P2, MS4A10, MSANTD1, MSI1, MSL3, MSLN, MSRB1, MST1R, MSX1, MT1B, MT1IP, MT2A, MT3, MTARC1, MTCH1,
MTMR4, MTMR9LP, MTSS2, MUC12, MUC2, MUC5B, MUM1, MUS81, MUSTN1, MUTYH, MVP, MX2, MXD3, MXD4, MXI1, MYBL2, MYBPC3, MYBPH, MYBPHL, MYH7, MYL5, MYL9, MYLK3, MYMK, MYO1F,
MYO1G, MYO7A, MYO9B, MYOG, MYOM3, MYRF, MYRF-AS1, MZT2B, NACC1, NADK, NAGLU, NAGS, NAIF1, NALF2, NANOS1, NANOS3, NAT14, NAXE, NCF2, NCKAP5L, NCLN, NCR1, NCS1, NDUFA13, NDUFA7,
NDUFS2, NDUFS8, NDUFV1, NEAT1, NECAB2, NECAB3, NECTIN4, NEIL1, NEK6, NEU2, NEURL3, NEUROD1, NEUROD2, NEUROG3, NFATC3, NFE2L3, NFIC, NFIX, NFKBIA, NFKBIE, NHERF2, NHLRC4, NHSL3, NIBAN2, NINJ2,
NIP7, NISCH, NIT1, NKAIN1, NKAIN4, NKD1, NKX2-3, NKX3-2, NLGN3, NLRC3, NLRP12, NME2, NMT2, NMUR1, NOC4L, NODAL, NOP14-AS1, NOS1AP, NOTCH1, NOTCH3, NOXO1, NPM3, NPPC, NPR1, NPW,
NR2E3, NR5A1, NRARP, NRBP2, NRIP2, NRM, NRN1L, NRXN2, NSD1, NSMCE4A, NSMF, NSUN4, NT5DC2, NTF3, NTHL1, NTM, NTMT1, NTN3, NTNG2, NTRK1, NTRK2, NUBP2, NUDT16L1, NUDT18, NUMBL,
NUP188, NUP210P1, NXPH1, NXPH3, NXPH4, OBSL1, OCEL1, OCSTAMP, ODAD3, OLFML3, OLIG2, OPN4, OPRD1, OR13J1, ORAI2, OSBPL3, OSBPL5, OSGIN1, OXER1, OXLD1, OXTR, P2RX3, P2RY11, P3H3, P4HA2,
P4HB, PAGR1, PALD1, PALM, PALM2AKAP2, PALM3, PANK1, PANK4, PAPLN, PAPSS2, PAQR4, PAQR6, PAQR9, PARD6A, PARP10, PASK, PATZ1, PAX3, PBX2, PBXIP1, PC, PCBD1, PCBP4, PCDH1, PCDH12,
PCDH19, PCSK9, PDCD1, PDCD4, PDE1B, PDE4A, PDE4DIP, PDE6B, PDE9A, PDF, PDLIM4, PDP2, PDPK1, PDXK, PDXP, PDZK1, PDZK1IP1, PEA15, PECR, PER1, PER2, PEX11B, PEX11G, PEX16, PFDN2,
PFKFB3, PFKL, PFN3, PGAM2, PGAP6, PGF, PGGHG, PGPEP1, PHETA1, PHF19, PHF2, PHGDH, PHLDA2, PHLDB1, PHPT1, PHYHD1, PHYKPL, PIANP, PIAS3, PICSAR, PIDD1, PIERCE1, PIEZO2, PIGP, PIGV,
PIK3R2, PILRA, PIP4K2A, PIP5KL1, PISD, PITPNM1, PITPNM2, PITPNM3, PKN1, PKNOX1, PKP3, PLA2G15, PLA2G3, PLAT, PLAU, PLCB2, PLCD1, PLCD3, PLCE1, PLEC, PLEKHA6, PLEKHG2, PLEKHG5, PLEKHG6, PLEKHJ1,
PLIN3, PLIN5, PLK3, PLK5, PLOD3, PLP1, PLPP5, PLPPR2, PLPPR3, PLXNB1, PLXNC1, PLXND1, PMM2, PNMA8B, PNMT, PNPLA3, PNPLA6, PODNL1, PODXL2, POFUT4, POLD2, POLM, POLR2D, POLR2E, POLR2I,
POLRMT, POU4F1, POU4F2, PP14571, PPDPF, PPFIA4, PPIF, PPL, PPM1J, PPM1M, PPP1CC, PPP1R12C, PPP1R1A, PPP1R1B, PPP1R3D, PPP1R3F, PPP1R7, PPP2R2C, PPP2R5B, PPY, PRAG1, PRAM1, PRCD, PRDM13, PRDX2,
PRDX5, PREB, PRKACA, PRKCB, PRKCD, PRKCSH, PRM3, PRMT8, PROB1, PROZ, PRPF6, PRPH, PRR15L, PRR25, PRSS21, PRSS27, PRSS33, PRSS36, PRSS45P, PRSS8, PRTFDC1, PRUNE1, PSAPL1, PSMG4, PSORS1C2,
PSPN, PSRC1, PSTPIP1, PTAFR, PTDSS2, PTGDS, PTGER1, PTGIR, PTGR3, PTH1R, PTK6, PTOV1, PTP4A2, PTPN14, PTPN6, PTPN7, PTPRCAP, PTPRVP, PTTG1IP, PUF60, PUSL1, PVALB, PWP2, PWWP2B, PXN,
PYCARD, PYCR2, PYCR3, PYDC1, PYGM, PYROXD2, PYY, QSOX2, RAB11B, RAB11FIP3, RAB17, RAB18, RAB19, RAB1B, RAB26, RAB31, RAB3A, RAB42, RAB4A, RAB5B, RAB5C, RAB5IF, RAB6B, RAB8A, RABAC1,
RABEP2, RAD54L, RAET1K, RAET1L, RAMP1, RANBP3, RAPGEF3, RAPGEF5, RAPGEFL1, RARG, RASAL2, RASD2, RASGEF1A, RASGRF1, RASGRP2, RASSF7, RAVER1, RAX2, RBBP8NL, RBFA, RBM15, RBM3, RBP1, RBP5, RBPJL,
RCOR2, RD3, REEP1, REEP4, REEP6, REPIN1, RER1, RET, REXO1, RFWD3, RFX5, RGP1, RGR, RGS8, RHBDD3, RHBDF1, RHBDF2, RHBDL1, RHEBL1, RHO, RHOBTB2, RHOD, RHOT2, RIC8A, RIMS3,
RIPOR1, RIPOR3, RITA1, RNASEH2A, RNASEL, RNF11, RNF112, RNF122, RNF126, RNF166, RNF175, RNF208, RNF224, RNF26, RNF39, RNPEPL1, RNPS1, ROGDI, ROM1, RORC, RP1L1, RPL13AP20, RPL18, RPL18A, RPL28,
RPL35, RPL36, RPP25L, RPS25, RPS28, RPS5, RPS6KA1, RPS6KA4, RRAD, RSPH1, RSPO1, RTN4R, RTN4RL1, RTN4RL2, RUFY4, RUNDC3A, RUSC1, RUSC1-AS1, RXFP4, RXRA, S100A1, S100A14, S100A2, S100A3, S100A4,
S100A6, S1PR3, SACK1A, SACK1D, SAMD10, SAMD11, SAPCD2, SARDH, SARS2, SATB2, SAXO4, SBK3, SBNO2, SCAF4, SCAND2P, SCARF2, SCARNA12, SCMH1, SCN1B, SCN4A, SCNM1, SCNN1A, SCNN1B, SCUBE3, SCYL1,
SDC3, SDS, SEC14L5, SEC16A, SECTM1, SELENBP1, SELPLG, SEMA3B, SEMA3F, SEMA3G, SEMA4A, SEMA4C, SEMA4G, SEMA6B, SEMA6C, SEMA7A, SEPT5-GP1BB, SEPTIN1, SEPTIN10, SEPTIN12, SEPTIN6, SEPTIN9, SERHL2, SERPINB1, SETD6,
SF3A2, SFN, SFRP4, SFTA3, SFXN4, SGCA, SGSH, SGSM1, SH2B2, SH2B3, SH2D3A, SH2D3C, SH2D6, SH3BGR, SH3BGRL3, SH3BP1, SH3BP2, SH3RF1, SH3RF3, SH3TC1, SHC2, SHD, SHISA4, SHISA5, SHMT2,
SIAH1, SIGIRR, SIGLEC15, SIGLEC9, SIM2, SIX3, SKOR1, SLC10A2, SLC11A2, SLC12A4, SLC16A8, SLC17A9, SLC18A3, SLC19A1, SLC22A11, SLC22A20P, SLC22A31, SLC22A7, SLC22A8, SLC25A1, SLC25A10, SLC25A18, SLC25A22, SLC25A23, SLC25A25,
SLC25A42, SLC26A1, SLC26A11, SLC26A6, SLC26A9, SLC27A1, SLC27A3, SLC28A3, SLC29A1, SLC29A4, SLC2A4RG, SLC30A2, SLC32A1, SLC33A2, SLC34A2, SLC34A3, SLC37A4, SLC38A5, SLC39A13, SLC45A3, SLC49A3, SLC4A3, SLC50A1, SLC51A, SLC5A2,
SLC5A3, SLC67A1, SLC6A12, SLC6A9, SLC75A1, SLC7A5, SLC7A9, SLC9A1, SLC9A3, SLC9A5, SLCO2A1, SLEAR, SLFNL1, SLIT2, SLK, SLX9, SMIM11, SMIM24, SMIM45, SMIM5, SMPD1, SMPD3, SMPD4, SMPDL3B, SMTNL2,
SNAI3, SNAPC2, SNAPC4, SNCG, SNED1, SNHG7, SNN, SNORA17A, SNORA17B, SNORA33, SNORA49, SNORA52, SNORA68, SNORA71C, SNORD100, SNORD37, SNORD38A, SNORD38B, SNORD46, SNORD55, SNORD62A, SNORD62B, SNORD82, SNORD83A, SNORD83B,
SNORD88C, SNRNP40, SNRPD3, SNX22, SNX33, SOCS3, SOCS5, SORBS3, SORCS2, SOWAHC, SOX10, SOX14, SOX17, SOX18, SOX8, SP4, SP7, SP9, SPAG8, SPATA20, SPATA31E1, SPATA32, SPATC1L, SPHK1, SPHK2,
SPI1, SPMIP8, SPNS1, SPPL2B, SPRED3, SPRTN, SPSB2, SPSB3, SPTB, SPTBN2, SPTBN4, SPTBN5, SRC, SRCIN1, SRMS, SRRM3, SSBP4, SSH1, SSH3, SSPN, SSPOP, SSTR5, ST3GAL3, ST6GALNAC2, ST6GALNAC3,
ST6GALNAC4, ST6GALNAC6, STAC3, STAG3, STAR, STAT4, STAT5A, STAT6, STEAP3, STK25, STK40, STPG3, STRA13, STRA6, STUB1, STUM, STX1B, STX4, STYXL2, SULT1A2, SULT6B1, SUSD3, SUV39H1, SV2A, SWSAP1,
SYNC, SYNGR3, SYP, SYT15, SYT2, SYTL1, TAAR8, TAC3, TAC4, TACC3, TADA2B, TAF10, TAFA3, TAL1, TAMALIN, TAPBPL, TBC1D14, TBC1D17, TBC1D24, TBC1D8, TBCB, TBKBP1, TBL3, TBX10, TBX15,
TBX2, TBX4, TBX6, TCAP, TCEA2, TCF15, TCIRG1, TEAD4, TEDC1, TEF, TEKT4, TEKTIP1, TFF3, TFR2, TGFB3, TH, THAP11, THAP7, THAP7-AS1, THBS2, THEMIS2, THOC6, THPO, THRA, TIE1,
TIGD5, TIMM13, TIMM29, TINAGL1, TIPE1, TKFC, TLCD3B, TLE6, TLNRD1, TLR5, TM7SF2, TMED1, TMEM105, TMEM107, TMEM114, TMEM119, TMEM120A, TMEM121, TMEM125, TMEM127, TMEM129, TMEM130, TMEM139, TMEM151A, TMEM169,
TMEM184A, TMEM184B, TMEM185B, TMEM186, TMEM198, TMEM201, TMEM204, TMEM219, TMEM234, TMEM239, TMEM259, TMEM26, TMEM268, TMEM277P, TMEM35B, TMEM37, TMEM40, TMEM50B, TMEM52, TMEM59L, TMEM72, TMEM92, TMIE, TMOD1, TMPRSS2,
TMTC4, TNFRSF1A, TNFSF13, TNFSF8, TNFSF9, TNNC1, TNNT1, TNNT2, TNS1, TNS2, TOE1, TOMM40L, TOP1MT, TOR2A, TOR4A, TOX3, TPI1, TPM2, TPPP3, TPRN, TRAF3, TRAF3IP2, TRAIP, TRAPPC10, TRAPPC14,
TRAPPC2L, TRAPPC3, TRAPPC4, TRAPPC5, TREX1, TRH, TRHDE, TRIL, TRIM11, TRIM17, TRIM46, TRIM47, TRIM55, TRIM63, TRIM65, TRIM72, TRIP10, TRIP13, TRMT1, TRMT112, TRMT61A, TRNP1, TRPM1, TSC2, TSC22D3,
TSEN54, TSGA10IP, TSNARE1, TSPAN1, TSPAN11, TSPAN14, TSPAN17, TSPEAR, TSPO, TSPOAP1, TSR3, TSSK6, TTC3, TTLL3, TTLL6, TTYH2, TUBA4A, TUBA4B, TUBB3, TUBB4B, TUFM, TUT1, TWF2, TWIST1, TWNK,
TXLNA, UBALD1, UBE2F, UBE2F-SCLY, UBL4B, UBTD1, UBXN11, UCK1, UCKL1, UCKL1-AS1, UCP2, UHRF1, UMOD, UMODL1, UMODL1-AS1, UNC13A, UNC13D, UNC93A, UNC93B1, UPK3A, UPK3B, UQCC2, UQCC4, UQCC5, UROD,
USP2, USP42, USP7, USP9Y, UVSSA, VAMP2, VAMP5, VANGL1, VASN, VAV2, VDR, VIM, VPS28, VPS9D1, VSIG10L, VSIG8, VSIR, VTN, VWA1, VWA3B, VWA5B2, VWF, VXN, WDR1, WDR24,
WDR38, WDR83, WDR83OS, WDR88, WDR90, WFDC1, WFDC2, WFIKKN1, WFIKKN2, WNK2, WNT1, WNT10A, WNT10B, WNT3A, WNT4, WNT6, WNT7B, WNT9A, XIRP1, XKR5, XKR8, XPNPEP1, XYLT1, YIF1A, YIPF2,
YJEFN3, YPEL3, YPEL4, YTHDF1, YWHAH, YWHAH-AS1, ZACN, ZAP70, ZBED10P, ZBTB42, ZBTB47, ZBTB48, ZC3H12A, ZCCHC17, ZDHHC8BP, ZFAND4, ZFP36L2, ZFTA, ZGLP1, ZIC1, ZMYND19, ZNF20, ZNF217, ZNF264, ZNF276,
ZNF282, ZNF295-AS1, ZNF319, ZNF385A, ZNF414, ZNF444, ZNF446, ZNF496, ZNF514, ZNF544, ZNF575, ZNF581, ZNF583, ZNF593, ZNF628, ZNF683, ZNF71, ZNF736, ZNF750, ZNF775, ZNF835, ZNF876P, ZNHIT1, ZNHIT2, ZNRD2,
ZSCAN1, ZWINT, ZYX
